Gene set: MP_ABNORMAL_MEIBOMIAN_GLAND_PHYSIOLOGY
Species: Mus musculus
Database: MSigDB 2026.2.Mm, Mammalian Phenotype Ontology
Description: any functional anomaly of the meibum-secreting modified lobulated sebaceous glands located at the rim of the eyelids inside the tarsal plate; dysfunctional Meibomian glands may produce an excessive amount of oil, cause dry eyes, or contribute to blepharitis
Exact source: MP:0013391

Members (5):
- Awat1 (acyl-CoA wax alcohol acyltransferase 1)
- Awat2 (acyl-CoA wax alcohol acyltransferase 2)
- Far2 (fatty acyl CoA reductase 2)
- Hsd3b6 (hydroxy-delta-5-steroid dehydrogenase, 3 beta- and steroid delta-isomerase 6)
- Sod1 (superoxide dismutase 1, soluble)
